reticular formation
Danio rerio, ZFIN single-gene phenotypes, by affected structure or process

Reticular formation is a complex network of neurons and diffuse nuclei that extends from the spinal cord centrally along the length of the brain to the mesencephalon. It s a dense, almost impenetrable network of seemingly random scattered nerve cells.  The reticular formation integrates sensory inputs.

Identifier: ZFA:0000421
Parent terms: is a anatomical entity; is a anatomical group; part of medulla oblongata
Child terms with annotated genes: midline column (10)
Aspect: zebrafish anatomy

Genes whose perturbation gives this phenotype (1):
- fbxo5 (F-box protein 5): (structure) fbxo5<x1/x1> ZDB-PUB-130514-1

Further genes annotated to more specific terms (10):
- fgfr1a (fibroblast growth factor receptor 1a)
- tph2 (tryptophan hydroxylase 2 (tryptophan 5-monooxygenase))
- cdnf (cerebral dopamine neurotrophic factor)
- nop56 (NOP56 ribonucleoprotein homolog)
- cyp19a1a (cytochrome P450 family 19 subfamily A member 1a)
- npc2.1 (NPC intracellular cholesterol transporter 2, tandem duplicate 1)
- pitpnc1a (phosphatidylinositol transfer protein cytoplasmic 1a)
- rcor1 (REST corepressor 1)
- ntrk2b (neurotrophic tyrosine kinase, receptor, type 2b)
- kiss1 (KiSS-1 metastasis suppressor)
